Gene list: Cystic Fibrosis Related Diabetes
Species: Homo sapiens
Database: Harmonizome dataset DisGeNET Gene-Disease Associations
Link: https://www.disgenet.org/browser/0/1/0/C2242728
Set type: disease
Association: gene-disease associations curated from genetic association studies
Measurement: genetic association by data aggregation from genome-wide association and other genetic association studies

Genes (8):
- IL1B (interleukin 1 beta)
- GNAO1 (G protein subunit alpha o1)
- HMGB1 (high mobility group box 1)
- GCG (glucagon)
- GIP (gastric inhibitory polypeptide)
- HLA-DQB2 (major histocompatibility complex, class II, DQ beta 2)
- HLA-DQB1 (major histocompatibility complex, class II, DQ beta 1)
- CFTR (CF transmembrane conductance regulator)
